Gene set: BCOR
Species: Homo sapiens
Database: Enrichr library Transcription Factor PPIs
Set type: proteins that physically interact with the named protein or belong to its complex

Genes (25):
- CPNE1 (copine 1)
- USP7 (ubiquitin specific peptidase 7)
- ZBTB7A (zinc finger and BTB domain containing 7A)
- RNF2 (ring finger protein 2)
- SUMO2 (small ubiquitin like modifier 2)
- PCGF1 (polycomb group ring finger 1)
- HDAC3 (histone deacetylase 3)
- HDAC5 (histone deacetylase 5)
- YAF2 (YY1 associated factor 2)
- CPNE4 (copine 4)
- MLLT1 (MLLT1 super elongation complex subunit)
- HDAC1 (histone deacetylase 1)
- ZBTB7C (zinc finger and BTB domain containing 7C)
- MLLT3 (MLLT3 super elongation complex subunit)
- CPNE2 (copine 2)
- SKP1 (S-phase kinase associated protein 1)
- RING1 (ring finger protein 1)
- UBC (ubiquitin C)
- HDAC4 (histone deacetylase 4)
- RYBP (RING1 and YY1 binding protein)
- HDAC6 (histone deacetylase 6)
- SP1 (Sp1 transcription factor)
- HSPA4 (heat shock protein family A (Hsp70) member 4)
- KDM2B (lysine demethylase 2B)
- MAPK10 (mitogen-activated protein kinase 10)
